Organism: Homo sapiens
Source: Enrichr library Orphanet Augmented 2021
Set type: genes associated with a disease
Resource: http://www.orphadata.org/

Genes (101):
LPA, HRG, F11, UGT2B27P, OIT3, HAO2, FGG, BHMT, CYP2A6, LBP, SLC25A47, PLA2G12B, DPYS, C9, AFM, UROC1, HAO1, FGL1, SLC2A2, SLC17A1, F7, SERPINA4, HPX, HPR, UGT2B10,
CCND2P1, BAAT, MBL2, AGXT2, GCGR, C3P1, SERPINC1, INHBC, HGFAC, SLCO1B1, ABCG5, PAH, RTP3, SERPINA7, UGT2B4, ACNATP, APOA5, CYP2C8, C8A, CFHR4, HABP2, SLC28A1, SAA4, MAT1A, F2,
AHSG, ALB, ORM2, TAT, CPN1, ABCG8, C8B, AMBP, OR10J6P, ITIH2, FGB, APOA2, FCN2, ITIH1, SLC22A10, KNG1, FTCD, ACOT12, CFHR5, SERPINA11, F13B, PON1, AGXT, AKR1C4, HPD,
FETUB, PROC, ITIH3, SMUG1P1, APOC3, FGA, CYP2A7, CPB2, APOH, F9, MTND4P20, OTC, TPPP2, UGT1A4, PRODH2, GC, ANGPTL8, CRP, APCS, SERPINA6, SLC17A2, DAO, APOC4, CFHR2, GDF2,
SLC22A7

Set: Urocanic aciduria ORPHA:210128
